Organism: Homo sapiens
Source: Gene Ontology annotations
Aspect: cellular component
Evidence codes: IDA direct assay; IEA electronic annotation

Genes annotated directly (10):
- TSPAN14 (tetraspanin 14): located in, IEA
- PDPN (podoplanin): located in, IDA PMID:18541721
- TSPAN15 (tetraspanin 15): located in, IEA
- ADAM10 (ADAM metallopeptidase domain 10): located in, IDA (part of platelet) PMID:23035126
- GP6 (glycoprotein VI platelet): located in, IDA PMID:18795891
- CD81 (CD81 molecule): located in, IDA PMID:28871089
- SAMHD1 (SAM and HD domain containing deoxynucleoside triphosphate triphosphohydrolase 1): located in, IDA PMID:28871089
- TSPAN33 (tetraspanin 33): located in, IEA
- SCIMP (SLP adaptor and CSK interacting membrane protein): located in, IDA PMID:21930792; IEA
- TSPAN9 (tetraspanin 9): located in, IDA (part of platelet) PMID:18795891

GO term: tetraspanin-enriched microdomain
A pre-organized unit composed either of adhesion molecules (mainly integrins and members of the Ig superfamily), signaling receptors and/or enzyme-enriched plasma membrane domains that compartmentalizes cellular processes. Tetraspanin-enriched microdomains might be specially suited for the regulation of avidity of adhesion receptors and the compartmentalization of enzymatic activities.
Identifier: GO:0097197
Synonyms: membrane tetraspanin-enriched microdomain; TEM
Parent terms: is a cellular anatomical structure; part of plasma membrane
